Compound: nortriptyline
Species: Homo sapiens
Database: DSigDB
Evidence: approved drug, PubChem bioassay activity

Targets (26):
- ADRA2A (adrenoceptor alpha 2A): IC50 0.732 uM
- DRD3 (dopamine receptor D3): IC50 0.179 uM
- HTR2B (5-hydroxytryptamine receptor 2B): IC50 0.136 uM
- ADRA2C (adrenoceptor alpha 2C): IC50 0.203 uM
- TP53 (tumor protein p53): Potency 19.9526 uM
- ADRA2B (adrenoceptor alpha 2B): IC50 0.094 uM
- ADRA1D (adrenoceptor alpha 1D): IC50 0.273 uM
- HRH2 (histamine receptor H2): IC50 2.334 uM
- HTR2A (5-hydroxytryptamine receptor 2A): IC50 0.051 uM
- CYP2C19 (cytochrome P450 family 2 subfamily C member 19): IC50 3.0 uM
- CYP1A2 (cytochrome P450 family 1 subfamily A member 2)
- CHRM4 (cholinergic receptor muscarinic 4): IC50 0.095 uM
- CHRM3 (cholinergic receptor muscarinic 3): IC50 0.171 uM
- SLC6A4 (solute carrier family 6 member 4): IC50 0.013 uM
- SLC6A2 (solute carrier family 6 member 2): IC50 0.00321 uM
- CHRM5 (cholinergic receptor muscarinic 5): IC50 0.027 uM
- ATXN2 (ataxin 2): Potency 15.8489 uM; Potency 17.7828 uM
- CYP2D6 (cytochrome P450 family 2 subfamily D member 6 (gene/pseudogene)): IC50 1.0 uM; IC50 2.3 uM; Potency 3.1623 uM; Potency 6.3096 uM
- TDP1 (tyrosyl-DNA phosphodiesterase 1): Potency 20.5962 uM
- CHRM2 (cholinergic receptor muscarinic 2): IC50 0.347 uM
- DRD1 (dopamine receptor D1): IC50 0.539 uM; Potency 19.9526 uM
- HTR6 (5-hydroxytryptamine receptor 6): Ki 0.214 uM; IC50 0.554 uM
- HRH1 (histamine receptor H1): IC50 0.05 uM
- SLC6A3 (solute carrier family 6 member 3): IC50 1.678 uM
- HTR2C (5-hydroxytryptamine receptor 2C): IC50 0.016 uM
- CHRM1 (cholinergic receptor muscarinic 1): IC50 0.082 uM
